Gene list: mir1236
Organism: Homo sapiens
Source: Harmonizome dataset GeneRIF Biological Term Annotations
Set type: biological term
Association: gene-biological term associations from literature-supported statements describing functions of genes
Measurement: association by literature curation
microRNA 1236. microRNAs (miRNAs) are short (20-24 nt) non-coding RNAs that are involved in post-transcriptional regulation of gene expression in multicellular organisms by affecting both the stability and translation of mRNAs. miRNAs are transcribed by RNA polymerase II as part of capped and polyadenylated primary transcripts (pri-miRNAs) that can be either protein-coding or non-coding. The primary transcript is cleaved by the Drosha ribonuclease III enzyme to produce an approximately 70-nt stem-loop precursor miRNA (pre-miRNA), which is further cleaved by the cytoplasmic Dicer ribonuclease to generate the mature miRNA and antisense miRNA star (miRNA*) products. The mature miRNA is incorporated into a RNA-induced silencing complex (RISC), which recognizes target mRNAs through imperfect base pairing with the miRNA and most commonly results in translational inhibition or destabilization of the target mRNA. The RefSeq represents the predicted microRNA stem-loop. [provided by RefSeq, Sep 2009] (NCBI Entrez Gene Database, 100302242)

Genes (2):
FLT4, MIR1236
